Organism: Homo sapiens
Source: miEAA, miRTarBase mature

microRNAs (7):
hsa-miR-4705, hsa-miR-335-5p, hsa-miR-4494, hsa-miR-3613-5p, hsa-miR-186-5p, hsa-miR-30e-5p, hsa-miR-499b-5p

microRNA set: VPS13B
